Organism: Mus musculus
Source: Mouse Genome Informatics, Mammalian Phenotype annotations of single-gene genotypes

Genes whose perturbation gives this phenotype (91):
- Ier3 (immediate early response 3): Ier3<tm1Mxw>/Ier3<tm1Mxw> PMID:22550081
- Ptger1 (prostaglandin E receptor 1 (subtype EP1)): Ptger1<tm1Sna>/Ptger1<tm1Sna> PMID:15564292
- Retnlb (resistin like beta): Retnlb<tm1Lex>/Retnlb<tm1Lex> PMID:27397737
- Mmp11 (matrix metallopeptidase 11): Mmp11<tm1Mrio>/Mmp11<tm1Mrio> PMID:9508784
- Ar (androgen receptor): Ar<tm1.1Chc>/Y PMID:17406000; Ar<tm1.1Chc>/Ar<tm1.1Chc> PMID:17406000
- Trim27 (tripartite motif-containing 27): Trim27<Gt(XP0484)Wtsi>/Trim27<Gt(XP0484)Wtsi> PMID:22556269
- Loxl2 (lysyl oxidase-like 2): Loxl2<tm1.2Acan>/Loxl2<tm1.2Acan> PMID:25759215
- Gata6os (GATA binding protein 6, opposite strand): Gata6os<em1Zfa>/Gata6os<em1Zfa> PMID:30224759
- Mif (macrophage migration inhibitory factor (glycosylation-inhibiting factor)): Mif<tm1Dvd>/Mif<tm1Dvd> PMID:17650334
- Terc (telomerase RNA component): Terc<tm1Rdp>/Terc<tm1Rdp> PMID:15731767
- Tnik (TRAF2 and NCK interacting kinase): Tnik<tm1Teya>/Tnik<tm1Teya> PMID:27562646
- Lypd3 (Ly6/Plaur domain containing 3): Lypd3<tm1(KOMP)Vlcg>/Lypd3<tm1(KOMP)Vlcg> PMID:27169360
- Strap (serine/threonine kinase receptor associated protein): Strap<em1Pkda>/Strap<+> PMID:28827371
- Il12b (interleukin 12b): Il12b<tm1Jm>/Il12b<tm1Jm> PMID:16688182
- Spp1 (secreted phosphoprotein 1): Spp1<tm1Blh>/Spp1<tm1Blh> PMID:16849558
- Lonp1 (lon peptidase 1, mitochondrial): Lonp1<tm1Otin>/Lonp1<+> PMID:25017063
- Tlr4 (toll-like receptor 4): Tlr4<tm1Aki>/Tlr4<tm1Aki> PMID:20526283; Tlr4<tm1Aki>/Tlr4<tm1Aki> PMID:18054559
- Il6 (interleukin 6): Il6<tm1Kopf>/Il6<tm1Kopf> PMID:17615358
- Ptger4 (prostaglandin E receptor 4 (subtype EP4)): Ptger4<tm1Sna>/Ptger4<tm1Sna> PMID:11782353
- Mmp19 (matrix metallopeptidase 19): Mmp19<tm1Amp>/Mmp19<tm1Amp> PMID:15169894
- Mir301 (microRNA 301): Mir301<tm1Yoli>/Mir301<tm1Yoli> PMID:27462406
- Neu3 (neuraminidase 3): Neu3<tm1Yamk>/Neu3<tm1Yamk> PMID:22815940
- Dnajc27 (DnaJ heat shock protein family (Hsp40) member C27): Dnajc27<Gt(OST374030)Lex>/Dnajc27<Gt(OST374030)Lex> PMID:24746703
- Camk2g (calcium/calmodulin-dependent protein kinase II gamma): Camk2g<tm1.1Irt>/Camk2g<tm1.1Irt> PMID:28319059
- Cacfd1 (calcium channel flower domain containing 1): Cacfd1<tm1.1Geno>/Cacfd1<tm1.1Geno> PMID:22362363
- Usp4 (ubiquitin specific peptidase 4): Usp4<em1Pwa>/Usp4<em1Pwa> PMID:30514904
- Ptger2 (prostaglandin E receptor 2 (subtype EP2)): Ptger2<tm1Brey>/Ptger2<tm1Brey> PMID:16886605
- Tiam1 (T cell lymphoma invasion and metastasis 1): Tiam1<tm1Jgc>/Tiam1<tm1Jgc> PMID:12075356; Tiam1<tm1Jgc>/Tiam1<+> PMID:12075356
- Mapkapk2 (MAP kinase-activated protein kinase 2): Mapkapk2<tm1.2Gkl>/Mapkapk2<tm1.2Gkl> PMID:29844172
- Hipk1 (homeodomain interacting protein kinase 1): Hipk1<tm1Mak>/Hipk1<tm1Mak> PMID:12702766
- Mir21a (microRNA 21a): Mir21a<tm1Yoli>/Mir21a<tm1Yoli> PMID:21646541
- Trp53 (transformation related protein 53): Trp53<tm1Brd>/Trp53<tm1Brd> PMID:15314658
- Il23a (interleukin 23, alpha subunit p19): Il23a<tm1Dnax>/Il23a<tm1Dnax> PMID:16688182
- Cebpb (CCAAT/enhancer binding protein beta): Cebpb<tm1Pfj>/Cebpb<tm1Pfj> PMID:11756662; Cebpb<tm1Pfj>/Cebpb<+> PMID:11756662
- Mki67 (antigen identified by monoclonal antibody Ki 67): Mki67<em1Dfis>/Mki67<em1Dfis> PMID:33658388
- Cd34 (CD34 antigen): Cd34<tm1Szk>/Cd34<tm1Szk> PMID:17483328
- Ptgs2 (prostaglandin-endoperoxide synthase 2): Ptgs2<tm1Unc>/Ptgs2<tm1Unc> PMID:20061361
- Fgf22 (fibroblast growth factor 22): Fgf22<tm1Rpgr>/Fgf22<tm1Rpgr> PMID:22737238
- Muc4 (mucin 4): Muc4<tm1Skb>/Muc4<tm1Skb> PMID:26364605
- Agtr2 (angiotensin II receptor, type 2): Agtr2<tm1Tin>/Y PMID:16140932
- Trem1 (triggering receptor expressed on myeloid cells 1): Trem1<tm1.1Ahoru>/Trem1<tm1.1Ahoru> PMID:22719066
- Zfp746 (zinc finger protein 746): Zfp746<em1Jhsn>/Zfp746<em1Jhsn> PMID:34062393
- Cdiptos (CDIP transferase, opposite strand): Cdiptos<em1Sunb>/Cdiptos<em1Sunb> PMID:35122073
- Skil (SKI-like proto-oncogene): Skil<tm1.1Kluo>/Skil<tm1.1Kluo> PMID:19745809
- Ccl2 (C-C motif chemokine ligand 2): Ccl2<tm1Rol>/Ccl2<tm1Rol> PMID:10395330
- Arl6ip5 (ADP-ribosylation factor-like 6 interacting protein 5): Arl6ip5<tm1.2Jwzh>/Arl6ip5<tm1.2Jwzh> PMID:22461904
- Cyp2e1 (cytochrome P450, family 2, subfamily e, polypeptide 1): Cyp2e1<tm1Gonz>/Cyp2e1<tm1Gonz> PMID:17093202
- Cdkn1b (cyclin dependent kinase inhibitor 1B): Cdkn1b<tm2Jro>/Cdkn1b<tm2Jro> PMID:16391232
- Kdm4c (lysine (K)-specific demethylase 4C): Kdm4c<Gt(897)Tgen>/Kdm4c<+> PMID:26248577
- Pvr (poliovirus receptor): Pvr<tm1Hfuk>/Pvr<tm1Hfuk> PMID:18973187; Pvr<tm1Hfuk>/Pvr<+> PMID:18973187
- Ptp4a3 (protein tyrosine phosphatase 4a3): Ptp4a3<tm1.1Geh>/Ptp4a3<tm1.1Geh> PMID:23555575
- Tnfaip8l3 (tumor necrosis factor, alpha-induced protein 8-like 3): Tnfaip8l3<tm1a(KOMP)Mbp>/Tnfaip8l3<tm1a(KOMP)Mbp> PMID:25242044
- Hcst (hematopoietic cell signal transducer): Hcst<tm1.1Dnax>/Hcst<tm1.1Dnax> PMID:17100879
- Itgb1 (integrin beta 1 (fibronectin receptor beta)): Itgb1<tm11.1Ref>/Itgb1<tm11.1Ref> PMID:21876123
- Plce1 (phospholipase C, epsilon 1): Plce1<tm1Tkat>/Plce1<tm1Tkat> PMID:15604236; Plce1<tm1Tkat>/Plce1<+> PMID:15604236
- Chd1l (chromodomain helicase DNA binding protein 1-like): Chd1l<Gt(E305F08)Wrst>/Chd1l<Gt(E305F08)Wrst> PMID:33333017
- Cyp1b1 (cytochrome P450, family 1, subfamily b, polypeptide 1): Cyp1b1<tm1Gonz>/Cyp1b1<tm1Gonz> PMID:10051580
- Tert (telomerase reverse transcriptase): Tert<tm1Rdp>/Tert<tm1Rdp> PMID:16651430
- Afp (alpha fetoprotein): Afp<tm1(Cebpa)Ndw>/Afp<+> PMID:16288022
- Fxyd5 (FXYD domain-containing ion transport regulator 5): Fxyd5<em1Namje>/Fxyd5<em1Namje> PMID:35673579
- Mgat3 (mannoside acetylglucosaminyltransferase 3): Mgat3<tm1Pst>/Mgat3<tm1Pst> PMID:14633700
- Hras (Hras proto-oncogene, GTPase): Hras<tm1Mok>/Hras<tm1Mok> PMID:10871846
- Ephx1 (epoxide hydrolase 1, microsomal): Ephx1<tm1Gonz>/Ephx1<tm1Gonz> PMID:10446164
- Il1r1 (interleukin 1 receptor, type I): Il1r1<tm1Roml>/Il1r1<tm1Roml> PMID:23090995
- Fzr1 (fizzy and cell division cycle 20 related 1): Fzr1<tm1.1Mama>/Fzr1<+> PMID:18552834
- Ahrr (aryl-hydrocarbon receptor repressor): Ahrr<tm1Yfk>/Ahrr<tm1Yfk> PMID:18022386
- Cda (cytidine deaminase): Cda<tm1d(EUCOMM)Wtsi>/Cda<tm1d(EUCOMM)Wtsi> PMID:36496104
- Cyp1a2 (cytochrome P450, family 1, subfamily a, polypeptide 2): Cyp1a2<tm1Dwn>/Cyp1a2<tm1Dwn> PMID:15845371
- Myd88 (myeloid differentiation primary response gene 88): Myd88<tm1Aki>/Myd88<tm1Aki> PMID:20526283
- Mtdh (metadherin): Mtdh<Gt(XB780)Byg>/Mtdh<Gt(XB780)Byg> PMID:24981741; Mtdh<tm1.2Dsar>/Mtdh<tm1.2Dsar> PMID:25193383
- Pik3ca (phosphatidylinositol-4,5-bisphosphate 3-kinase catalytic subunit alpha): Pik3ca<tm1Jdo>/Pik3ca<tm1Jdo> PMID:17540175
- Klk6 (kallikrein related-peptidase 6): Klk6<tm1Gsot>/Klk6<tm1Gsot> PMID:30137206; Klk6<tm1Gsot>/Klk6<+> PMID:30137206
- Stag1 (STAG1 cohesin complex component): Stag1<Gt(P099A04)Wrst>/Stag1<+> PMID:22415365
- Prdx1 (peroxiredoxin 1): Prdx1<tm1Yu>/Prdx1<tm1Yu> PMID:32736685
- Foxn1 (forkhead box N1): Foxn1<nu-str>/Foxn1<nu-str> PMID:9328433
- Ralgds (ral guanine nucleotide dissociation stimulator): Ralgds<tm1Cjm>/Ralgds<tm1Cjm> PMID:15766660
- Pla2g4a (phospholipase A2, group IVA (cytosolic, calcium-dependent)): Pla2g4a<tm1Jvb>/Pla2g4a<tm1Jvb> PMID:15033900
- Brca2 (breast cancer 2, early onset): Brca2<tm1Mhun>/Brca2<+> PMID:14981540
- Tnf (tumor necrosis factor): Tnf<tm1Gkl>/Tnf<tm1Gkl> PMID:10395330
- Ncapd2 (non-SMC condensin I complex, subunit D2): Ncapd2<em1Cya>/Ncapd2<+> PMID:34229059
- Cd96 (CD96 antigen): Cd96<tm1.1Mjs>/Cd96<tm1.1Mjs> PMID:24658051
- Ptprj (protein tyrosine phosphatase receptor type J): Ptprj<Scc1-r>/Ptprj<Scc1-r> PMID:8577718
- Il6ra (interleukin 6 receptor, alpha): Il6ra<tm1.2Jcbr>/Il6ra<tm1.2Jcbr> PMID:23954788
- Mpg (N-methylpurine-DNA glycosylase): Mpg<tm1Rhe>/Mpg<tm1Rhe> PMID:14633693
- Pgc (progastricsin (pepsinogen C)): Pgc<em1Hcz>/Pgc<em1Hcz> PMID:37291517
- Dek (DEK proto-oncogene): Dek<tm1Siwe>/Dek<tm1Siwe> PMID:19223548
- Cdkn2a (cyclin dependent kinase inhibitor 2A): Cdkn2a<tm1.1Brn>/Cdkn2a<tm1.1Brn> PMID:17713536
- Zfp280c (zinc finger protein 280C): Zfp280c<em1Xss>/Zfp280c<em1Xss> PMID:35605119
- Ighg2c (immunoglobulin heavy constant gamma 2C): Ighg2c<em1Wliu>/Ighg2c<em1Wliu> PMID:35133976
- Dancr (differentiation antagonizing non-protein coding RNA): Dancr<em1.1Bcgen>/Dancr<em1.1Bcgen> PMID:36183859
- Endov (endonuclease V): Endov<tm1Ial>/Endov<tm1Ial> PMID:32083667

Phenotype: decreased incidence of tumors by chemical induction
lower than normal frequency of tumor incidence induced by one or more chemical carcinogens or mutagens
Identifier: MP:0004502
Synonyms: decreased incidence of chemically-induced tumors; decreased incidence of chemically-induced tumours; decreased incidence of tumours by chemical induction; reduced incidence of chemically-induced tumors; reduced incidence of chemically-induced tumours
Parent terms: is a decreased incidence of induced tumors; is a decreased physiological sensitivity to xenobiotic
